familial atrial fibrillation 1
Rattus norvegicus, Rat Genome Database disease ontology annotations

A familial atrial fibrillation that has material basis in variation in the chromosome region 10q22-q24.

Identifier: DOID:0061370
Synonyms: Atfb1
Parent terms: is a familial atrial fibrillation; is a autosomal dominant disease
Evidence codes: ISO sequence orthology

Genes annotated directly (3):
- Kcnj2 (potassium inwardly-rectifying channel, subfamily J, member 2): ISO from ClinVar PMID:11371347
- Pitx2 (paired-like homeodomain 2): ISO from ClinVar PMID:25741868
- Scn1b (sodium voltage-gated channel beta subunit 1): ISO from ClinVar PMID:28492532
